# PMC5189935-pmed.1002201.s013.xlsx-HR HER2- Deletion-3P21 31 ERBB2

Organism: Homo sapiens
Source: Enrichr library Rummagene kinases
Set type: gene sets mined from supplementary tables of open-access papers
Resource: https://rummagene.com/

Genes (9):
- AMT (aminomethyltransferase)
- USP4 (ubiquitin specific peptidase 4)
- TCTA (T cell leukemia translocation altered)
- DAG1 (dystroglycan 1)
- RHOA (ras homolog family member A)
- GPX1 (glutathione peroxidase 1)
- BSN (bassoon presynaptic cytomatrix protein)
- IHO1 (interactor of HORMAD1 1)
- NICN1 (nicolin 1, tubulin polyglutamylase complex subunit)

Study: PMC5189935
